Organism: Homo sapiens
Source: Gene Ontology annotations
Aspect: molecular function
Evidence codes: EXP inferred from experiment; IEA electronic annotation; TAS traceable author statement

Genes annotated directly (3):
- CYP2S1 (cytochrome P450 family 2 subfamily S member 1): enables, EXP PMID:21068195; IEA
- PTGES2 (prostaglandin E synthase 2): enables, EXP PMID:17585783; IEA
- TBXAS1 (thromboxane A synthase 1): enables, EXP PMID:11297515; EXP PMID:22735388; EXP PMID:9873013; TAS; 1 more

GO term: 12-hydroxyheptadecatrienoic acid synthase activity
Catalysis of the reaction: prostaglandin H2 = 12-hydroxyheptadecatrienoic acid (HHT) + malonaldehyde (MDA).
Identifier: GO:0036134
Parent terms: is a oxidoreductase activity, acting on the CH-CH group of donors, NAD or NADP as acceptor
